GO Biological Process GeneRIF
Organism: Drosophila melanogaster
Source: FlyEnrichr
Each entry lists genes linked to the term through PubMed papers that mention both.

protein O-linked fucosylation (GO:0036066): Efr, fng, nac, N
protein complex oligomerization (GO:0051259): par-1, usp, ctp, baz, Ge-1, ana2, 14-3-3epsilon, hh
protein deneddylation (GO:0000338): CSN1a, Cul3, Nedd8, Cul1, Den1, eIF3e, br, sens
protein lipoylation (GO:0009249): 192347, ft, Tg, hpo, app, rasp
protein localization (GO:0008104): N, spdo, strat, yki, nmo, Rab8, pk
protein localization to nuclear inner membrane (GO:0036228): Hsp60A, Lam, koi, MAN1, klar, kuk
protein localization to nuclear pore (GO:0090204): Met, Fs(2)Ket, Mgtor, Hsp83, Nup358, Nup214, Nup153
protein modification by small protein conjugation (GO:0032446): Uba1, Scm, Cp190, Uba2, mod(mdg4)
protein neddylation (GO:0045116): Cul3, Nedd8, Cul1, Uba3, UbcE2M, eIF3e, hh, Den1
protein phosphorylation (GO:0006468): arm, mei-41, fra, shg, nmo, pk
protein poly-ADP-ribosylation (GO:0070212): 192347, Iswi, Hpf1, Parp1
protein polyubiquitination (GO:0000209): Pink1, Tak1, Diap1, hid, grim, rpr
protein refolding (GO:0042026): UK114, Hsp22, foxo, ea, spz, unc-45, en
protein secretion (GO:0009306): Sema2b, Gbp1, mthl10, Ilp2, tgo, PKD, PlexB
protein targeting to membrane (GO:0006612): bou, Rap1, cno, Yif1, Rift, spen, fkh
protein targeting to mitochondrion (GO:0006626): 192347, Pink1, vimar, Dhc64C, DCTN2-p50, milt, MCU, Miro
protein transport (GO:0015031): rst, N, spdo, strat, Sac1, Rab8, Yif1, spen
pteridine biosynthetic process (GO:0006728): MRP, pug, Rift, cry
pteridine metabolic process (GO:0019889): MRP, pug, Rift, cry
pupal development (GO:0035209): dpp, wg, Mmp1, Lmx1a, Ubx
pupariation (GO:0035073): mir-965, Itpr, CCHa2, cnc, knk
pupation (GO:0035074): Imp, Pvr, seq, Syp, trio
pyrimidine dimer repair (GO:0006290): p53, Kdm4B, phr6-4, cry
pyrimidine ribonucleotide biosynthetic process (GO:0009220): Gale, Ctps, Uggt, dnk, cry, cN-IIIB
rRNA processing (GO:0006364): 192347, Parp1, Snp, RpL23A, Nopp140, Suv3
rRNA transcription (GO:0009303): vito, S6k, Nopp140, Suv3, Myc
recombinational repair (GO:0000725): 192347, Su(var)205, Blm, Caf1-55, spn-A, CycG
regulated exocytosis (GO:0045055): Moe, Thor, EcR, fwe, foxo, CDase, God60D
regulation of BMP secretion (GO:2001284): gbb, cmpy, Snap24, Ubx, Dad, scw, dpp
regulation of actin cytoskeleton reorganization (GO:2000249): Moe, baz, Lam, Rab6, wash, RhoGEF2, sktl, Mical
regulation of actin nucleation (GO:0051125): SCAR, enok, WASp, DAAM, capu
regulation of adherens junction organization (GO:1903391): N, ft, RanBPM, ena, Rap1, cno, crb, Abl
regulation of antimicrobial peptide biosynthetic process (GO:0002805): cad, DptA, SP, Fur1, PGRP-LC, Tak1
regulation of appetite (GO:0032098): pod1, mnb, Ir25a, trsn, Ir76b
regulation of bicoid mRNA localization (GO:0008359): Cdlc2, bsf, stau, sktl, bcd, mira, osk
regulation of border follicle cell delamination (GO:0030710): Nrg, dome, chic, Pvr, awd, shi
regulation of cardioblast differentiation (GO:0051890): Doc3, Doc2, Doc1, pnt, Tl, pnr
regulation of catecholamine metabolic process (GO:0042069): DAT, DopEcR, NPF, Ets96B, Dop1R2
regulation of cell cycle (GO:0051726): N, mei-41, CTCF, Chro, E2f1
regulation of cell death (GO:0010941): AGO1, foxo, Fer2, bsk, larp
